Organism: Homo sapiens
Source: Enrichr library Virus-Host PPI P-HIPSTer 2020
Set type: human proteins that interact, or are predicted to interact, with a virus or viral protein
Resource: http://phipster.org/

Genes (102):
- ARHGEF11 (Rho guanine nucleotide exchange factor 11)
- FN1 (fibronectin 1)
- EP300 (EP300 lysine acetyltransferase)
- MEX3C (mex-3 RNA binding family member C)
- ESR1 (estrogen receptor 1)
- YLPM1 (YLP motif containing 1)
- HSPA5 (heat shock protein family A (Hsp70) member 5)
- IRS2 (insulin receptor substrate 2)
- HTT (huntingtin)
- SQSTM1 (sequestosome 1)
- EVL (Enah/Vasp-like)
- WAS (WASP actin nucleation promoting factor)
- KMT2B (lysine methyltransferase 2B)
- SRPK2 (SRSF protein kinase 2)
- ATM (ATM serine/threonine kinase)
- FMNL1 (formin like 1)
- BCL6 (BCL6 transcription repressor)
- NUMA1 (nuclear mitotic apparatus protein 1)
- PDE4D (phosphodiesterase 4D)
- ITCH (itchy E3 ubiquitin protein ligase)
- TSG101 (tumor susceptibility 101)
- ILF3 (interleukin enhancer binding factor 3)
- BAG3 (BAG cochaperone 3)
- YY1 (YY1 transcription factor)
- SUMO2 (small ubiquitin like modifier 2)
- WASF1 (WASP family member 1)
- HDAC1 (histone deacetylase 1)
- HSPA4 (heat shock protein family A (Hsp70) member 4)
- EZR (ezrin)
- BAG6 (BAG cochaperone 6)
- HOXD8 (homeobox D8)
- HSP90AB1 (heat shock protein 90 alpha family class B member 1)
- TARS1 (threonyl-tRNA synthetase 1)
- DICER1 (dicer 1, ribonuclease III)
- LMTK3 (lemur tail kinase 3)
- PRKRA (protein activator of interferon induced protein kinase EIF2AK2)
- STAU2 (staufen double-stranded RNA binding protein 2)
- UBC (ubiquitin C)
- KLF5 (KLF transcription factor 5)
- VCAM1 (vascular cell adhesion molecule 1)
- ZNF526 (zinc finger protein 526)
- ENAH (ENAH actin regulator)
- C1QBP (complement C1q binding protein)
- DIAPH1 (diaphanous related formin 1)
- FASLG (Fas ligand)
- FBXO11 (F-box protein 11)
- ELAVL1 (ELAV like RNA binding protein 1)
- FNBP4 (formin binding protein 4)
- RAD23B (RAD23 nucleotide excision repair protein B)
- CSNK2A1 (casein kinase 2 alpha 1)
- LILRB2 (leukocyte immunoglobulin like receptor B2)
- TRIM28 (tripartite motif containing 28)
- APP (amyloid beta precursor protein)
- SP1 (Sp1 transcription factor)
- EGFR (epidermal growth factor receptor)
- CTDP1 (CTD phosphatase 1)
- HSPA8 (heat shock protein family A (Hsp70) member 8)
- TP53 (tumor protein p53)
- TARBP2 (TARBP2 subunit of RISC loading complex)
- IRS4 (insulin receptor substrate 4)
- DAAM1 (dishevelled associated activator of morphogenesis 1)
- DTX3 (deltex E3 ubiquitin ligase 3)
- DHX9 (DExH-box helicase 9)
- RERE (arginine-glutamic acid dipeptide repeats)
- BRD4 (bromodomain containing 4)
- PML (PML nuclear body scaffold)
- A1CF (APOBEC1 complementation factor)
- KDM6B (lysine demethylase 6B)
- PFAS (phosphoribosylformylglycinamidine synthase)
- ARRB2 (arrestin beta 2)
- CDK2 (cyclin dependent kinase 2)
- SUMO1 (small ubiquitin like modifier 1)
- GSK3B (glycogen synthase kinase 3 beta)
- DOCK1 (dedicator of cytokinesis 1)
- DUS2 (dihydrouridine synthase 2)
- CDK12 (cyclin dependent kinase 12)
- GRB2 (growth factor receptor bound protein 2)
- MRPL44 (mitochondrial ribosomal protein L44)
- DIDO1 (death inducer-obliterator 1)
- ARTN (artemin)
- DYRK1B (dual specificity tyrosine phosphorylation regulated kinase 1B)
- STRBP (spermatid perinuclear RNA binding protein)
- BRCA1 (BRCA1 DNA repair associated)
- NKRF (NFKB repressing factor)
- MSN (moesin)
- HSP90AA1 (heat shock protein 90 alpha family class A member 1)
- PALLD (palladin, cytoskeletal associated protein)
- SRC (SRC proto-oncogene, non-receptor tyrosine kinase)
- VARS1 (valyl-tRNA synthetase 1)
- ENO1 (enolase 1)
- STAU1 (staufen double-stranded RNA binding protein 1)
- CD8A (CD8 subunit alpha)
- ARHGEF4 (Rho guanine nucleotide exchange factor 4)
- ZIC5 (Zic family zinc finger 5)
- ADAR (adenosine deaminase RNA specific)
- B2M (beta-2-microglobulin)
- ZHX1 (zinc fingers and homeoboxes 1)
- UBD (ubiquitin like modifier D)
- NFATC4 (nuclear factor of activated T cells 4)
- RBM15 (RNA binding motif protein 15)
- EEF1A1 (eukaryotic translation elongation factor 1 alpha 1)
- CCNT1 (cyclin T1)

Gene set: Orf virus ORF020 dsRNA-binding PKR inhibitor
